microRNA set: CNGA3
Species: Homo sapiens
Database: miEAA, miRTarBase mature

microRNAs (3):
hsa-miR-3611, hsa-miR-1252-5p, hsa-miR-3185
